Organism: Homo sapiens
Source: Orphanet rare diseases and associated genes

Associated genes: part of a fusion gene (5):
ERG ETV1 ETV4 EWSR1 FLI1

Disease: Skeletal Ewing sarcoma
Ewing's sarcoma is a malignant small round cell bone tumor with strong metastatic potential.
Identifier: ORPHA:319
Parent terms: is a Bone sarcoma; is a Pediatric bone cancer
